# CARBENOXOLONE

Organism: Homo sapiens
Source: DGIdb

Targets (26):
- GJD3 (gap junction protein delta 3): inhibitor; GuideToPharmacology
- GJB7 (gap junction protein beta 7): inhibitor; GuideToPharmacology
- PANX1 (pannexin 1): inhibitor; GuideToPharmacology
- GJC2 (gap junction protein gamma 2): inhibitor; GuideToPharmacology
- GJB6 (gap junction protein beta 6): inhibitor; GuideToPharmacology
- PANX2 (pannexin 2): inhibitor; GuideToPharmacology
- GJE1 (gap junction protein epsilon 1): inhibitor; GuideToPharmacology
- GJC1 (gap junction protein gamma 1): inhibitor; GuideToPharmacology
- GJA4 (gap junction protein alpha 4): inhibitor; GuideToPharmacology
- GJA5 (gap junction protein alpha 5): inhibitor; GuideToPharmacology
- HSD11B2 (hydroxysteroid 11-beta dehydrogenase 2): inhibitor; ChEMBL
- GJB2 (gap junction protein beta 2): inhibitor; GuideToPharmacology
- GJB1 (gap junction protein beta 1): inhibitor; GuideToPharmacology
- GJA3 (gap junction protein alpha 3): inhibitor; GuideToPharmacology
- GJD2 (gap junction protein delta 2): inhibitor; GuideToPharmacology
- HSD11B1 (hydroxysteroid 11-beta dehydrogenase 1): inhibitor; ChEMBL
- PANX3 (pannexin 3): inhibitor; GuideToPharmacology
- GJA8 (gap junction protein alpha 8): inhibitor; GuideToPharmacology
- GJD4 (gap junction protein delta 4): inhibitor; GuideToPharmacology
- GJA10 (gap junction protein alpha 10): inhibitor; GuideToPharmacology
- GJC3 (gap junction protein gamma 3): inhibitor; GuideToPharmacology
- GJA9 (gap junction protein alpha 9): inhibitor; GuideToPharmacology
- GJB5 (gap junction protein beta 5): inhibitor; GuideToPharmacology
- GJB4 (gap junction protein beta 4): inhibitor; GuideToPharmacology
- GJA1 (gap junction protein alpha 1): inhibitor; GuideToPharmacology
- GJB3 (gap junction protein beta 3): inhibitor; GuideToPharmacology
